Kinase: PKN1 (protein kinase N1)
Organism: Homo sapiens
Source: PTMsigDB
Category: kinase substrate sites curated by PhosphoSitePlus

Substrates and sites (8):
- MEFV (MEFV innate immunity regulator, pyrin): S208; S242
- MAPT (microtubule associated protein tau): S352; S320; S258; S214
- PKN1 (protein kinase N1): T774
- CLIP1 (CAP-Gly domain containing linker protein 1): S312
- HDAC5 (histone deacetylase 5): T292
- EGFR (epidermal growth factor receptor): T678
- HDAC9 (histone deacetylase 9): S253
- P68431: T11
